# Acute episodes of neuropathic symptoms

Organism: Homo sapiens
Source: Human Phenotype Ontology gene annotations

Genes with this phenotype in their diseases (4):
- CPOX (coproporphyrinogen oxidase): hereditary coproporphyria (OMIM:121300, 1/4)
- HMBS (hydroxymethylbilane synthase): acute intermittent porphyria (autosomal dominant) (OMIM:176000)
- KRT14 (keratin 14): Localized epidermolysis bullosa simplex (ORPHA:79400, frequent)
- KRT5 (keratin 5): Localized epidermolysis bullosa simplex (ORPHA:79400, frequent)

Identifier: HP:0003489
Parent terms: is a Peripheral neuropathy
